Curated Gene Ontology annotations of one organism
Evidence codes: ISS sequence or structural similarity

extracellular region (cellular component, GO:0005576)
- Q7T6D2 (Genome polyprotein): located in, ISS

host cell cytoplasm (cellular component, GO:0030430)
- Q7T6D2: located in, ISS

host cell endoplasmic reticulum membrane (cellular component, GO:0044167)
- Q7T6D2: located in, ISS

host cell nucleus (cellular component, GO:0042025)
- Q7T6D2: located in, ISS

virion membrane (cellular component, GO:0055036)
- Q7T6D2: located in, ISS

ATP hydrolysis activity (molecular function, GO:0016887)
- Q7T6D2: enables, ISS

ribonucleoside triphosphate phosphatase activity (molecular function, GO:0017111)
- Q7T6D2: enables, ISS

Organism: Omsk hemorrhagic fever virus
